Organism: Mus musculus
Source: Alliance of Genome Resources curated wild-type expression
Aspect: anatomical structure
Further genes annotated only to more specific terms: 513

Genes expressed here (14):
- Ccn1 (cellular communication network factor 1): (TS23, RNA in situ) PMID:1419914
- Col10a1 (collagen, type X, alpha 1): (TS24, immunohistochemistry) PMID:23333759; (TS24, RT-PCR) PMID:23333759
- Col2a1 (collagen, type II, alpha 1): (TS24, immunohistochemistry) PMID:23333759; (TS24, RT-PCR) PMID:23333759
- Ehmt1 (euchromatic histone methyltransferase 1): (TS24, immunohistochemistry) PMID:23333759; (TS24, RT-PCR) PMID:23333759; 1 more
- Ehmt2 (euchromatic histone lysine N-methyltransferase 2): (TS24, RT-PCR) PMID:23333759; (TS24, immunohistochemistry) PMID:23333759; 1 more
- Ihh (Indian hedgehog): (TS24, RT-PCR) PMID:23333759
- Klf4 (Kruppel-like transcription factor 4 (gut)): (TS23, immunohistochemistry) PMID:28856432; (TS24, immunohistochemistry) PMID:28856432
- Prdm2 (PR domain containing 2, with ZNF domain): (TS24, immunohistochemistry) PMID:23333759; (TS24, RT-PCR) PMID:23333759
- Pth1r (parathyroid hormone 1 receptor): (TS24, RT-PCR) PMID:23333759
- Pthlh (parathyroid hormone-like peptide): (TS27, knock-in reporter) PMID:16355280
- Setdb1 (SET domain, bifurcated 1): (TS24, RT-PCR) PMID:23333759; (TS24, immunohistochemistry) PMID:23333759
- Suv39h1 (suppressor of variegation 3-9 1): (TS24, RT-PCR) PMID:23333759; (TS24, immunohistochemistry) PMID:23333759
- Suv39h2 (suppressor of variegation 3-9 2): (TS24, RT-PCR) PMID:23333759; (TS24, immunohistochemistry) PMID:23333759
- Tmem53 (transmembrane protein 53): (TS26, RNA in situ) PMID:33824347

Structure: forelimb long bone
Identifier: EMAPA:35350
Parent terms: is a limb long bone; is a forelimb bone; part of forelimb skeleton
Child terms with annotated genes: radius (173); ulna (128); humerus (441); forelimb phalanx (76); metacarpal bone (33)
